# WAY-312444

Organism: Homo sapiens
Source: Probes & Drugs

Targets (16):
- PKM (pyruvate kinase M1/2): biochemical pActivity 6.1
- FFP: biochemical pActivity 4.5
- LMNA (lamin A/C): biochemical pActivity 4.75
- MAPT (microtubule associated protein tau): biochemical pActivity 4.95
- TGR: biochemical pActivity 4.2
- MEN1 (menin 1): biochemical pActivity 4.6
- FBXO3 (F-box protein 3): biochemical pActivity 5.15
- HTT (huntingtin): biochemical pActivity 4.45
- MAPK1 (mitogen-activated protein kinase 1): biochemical pActivity 7.4
- FTL (ferritin light chain): biochemical pActivity 4.4
- L3MBTL1 (L3MBTL histone methyl-lysine binding protein 1): biochemical pActivity 4.55
- ALOX15 (arachidonate 15-lipoxygenase): biochemical pActivity 4.6
- S100B (S100 calcium binding protein B): biochemical pActivity 5.7
- ALDH1A1 (aldehyde dehydrogenase 1 family member A1): biochemical pActivity 5.4
- KMT2A (lysine methyltransferase 2A): biochemical pActivity 4.6
- GAA (alpha glucosidase): biochemical pActivity 4.5
